MP:0002824 abnormal chorioallantoic fusion
Mus musculus, Enrichr library MGI Mammalian Phenotype 2017

Set type: genes associated with a phenotype

Genes (12):
Chmp5 Crb2 Dad1 Hand1 Itgb8 Krit1 Mpi Nr6a1 Smad1 Ss18 Vps26a Wnt7b
